Organism: Homo sapiens
Source: Harmonizome dataset DisGeNET Gene-Disease Associations
Set type: disease
Association: gene-disease associations curated from genetic association studies
Measurement: genetic association by data aggregation from genome-wide association and other genetic association studies

Genes (224):
CTNNB1, RBX1, TGFA, EPCAM, STAT3, CIP2A, ACTN4, CD274, NSD2, AR, FOLH1, KLK6, MAP3K8, CUBN, VIM, IL6, PRKCE, EPAS1, MUL1, ELOC, RASSF1, CUL2, RETN, CDR2, SOX30,
BCCIP, PAX8, HNF4A, CCND1, EPHA2, FLCN, ADIPOQ, CD70, TNFSF11, MAP3K5, FERMT2, GATA3, IFI27, SND1, KIF20B, TICAM2, HIF1A, ERBB4, ZEB1, DCTN6, CA9, ANKRD37, SERPINE1, SFRP1, FSTL1,
VCAM1, IDO1, GSTM1, TFAP2A, CEACAM1, ARHGDIB, GSTO2, SDHB, PIWIL1, KIT, PTPRU, SPARC, TGFB1, MET, MME, ABCB1, SCD, KLK1, DOK4, KLK7, CLIP4, DAG1, STK11, MAPK3, CD34,
ESRRG, CD82, MED8, SOX12, VEGFA, RNF139, TEK, NUSAP1, PBRM1, SETD2, UNC5C, TNFRSF12A, FLT4, HMMR, MMP9, NOX4, AVPR2, GGT1, VDR, CHI3L1, TMED6, PDGFRA, SART3, PLIN2, PATZ1,
SLC7A5, SMARCA1, SPRING1, PRKN, MMP2, TCEA1, LAT, ZNRD2, LOX, SPOP, ACLY, TMED7-TICAM2, KDM6A, MMRN1, WNT7A, TGFBI, IARS1, CD28, PDZD2, CBLL2, APLN, CD163, APLNR, CUX1, NOB1,
SLCO6A1, ERBB2, ERBB3, ELAVL2, BAP1, CCT6A, REG1A, DYSF, ZHX1, PIK3CB, SOX2, TWIST1, VPS51, VHL, LDLR, CTLA4, BCL2, DNMT3A, GSTK1, CLDN7, DNMT1, EPO, TFE3, PTHLH, AVP,
MTOR, NNMT, HILPDA, AHR, KRT19, PDCD1, FHIT, NDRG2, PSMD9, NALF1, CCR6, HNF1B, ACAT1, SLC6A3, FOXP3, ABCC2, ANXA2, SLC25A3, TERT, ANPEP, CXCL12, KRT7, SIRT3, RGN, FH,
EHD4, APLP2, ALB, CXCR4, CDKN2A, FOXC2, HYAL4, NT5E, CRP, S100A1, CD44, AKT1, IL2, WWOX, SDHC, DPP6, ACKR3, IL13RA2, FLOT1, ANGPT2, APOBEC3B, PKM, IMP3, ALK, GATA5,
ZHX2, ITPR2, IGFBP3, ALDOA, PTEN, JADE1, EPS8L2, TRIM33, ZHX3, SOD2, F2RL3, PRCC, KHK, ESRRA, INSR, RCC2, PIWIL4, TIMP1, GSTO1, FN1, SLC39A10, TMED7, KPNA2, GGTLC3

Gene list: Clear-Cell Metastatic Renal Cell Carcinoma
Link: https://www.disgenet.org/browser/0/1/0/C2931852
